Phenotype: 2-5 toe syndactyly
Species: Homo sapiens
Database: Human Phenotype Ontology gene annotations
Description: Syndactyly with fusion of toes two to five.
Identifier: HP:0010715
Synonyms: Webbed 2nd-5th toes
Parent terms: is a Toe syndactyly

Genes with this phenotype in their diseases (4):
- SMOC1 (SPARC related modular calcium binding 1): microphthalmia with limb anomalies (OMIM:206920, 1/4)
- TBC1D32 (TBC1 domain family member 32): Alsahan-Harris syndrome (OMIM:621307, 1/7)
- TOP2B (DNA topoisomerase II beta): B-cell immunodeficiency, distal limb anomalies, and urogenital malformations (OMIM:609296, 1/1)
- TWIST1 (twist family bHLH transcription factor 1): Sweeney-Cox syndrome (OMIM:617746, 1/2)
